Organism: Drosophila melanogaster
Source: TransmiR v3, ChIP-seq

Level 1: binding at a predicted promoter (77):
dme-mir-9388, dme-mir-92a, dme-mir-9a, dme-mir-4975, dme-mir-4960, dme-mir-4941, dme-mir-997, dme-mir-6-3, dme-mir-281-1, dme-mir-124, dme-mir-2500, dme-mir-iab-8, dme-mir-11, dme-mir-2b-2, dme-mir-4977, dme-mir-6-1, dme-mir-309, dme-bantam, dme-mir-287, dme-mir-4943, dme-mir-2a-1, dme-mir-4957, dme-mir-1, dme-mir-2493, dme-mir-4949,
dme-mir-6-2, dme-mir-954, dme-mir-4946, dme-mir-263a, dme-mir-2b-1, dme-mir-3, dme-mir-281-2, dme-mir-9379, dme-mir-4974, dme-mir-4984, dme-mir-4961, dme-mir-4971, dme-mir-14, dme-mir-2489, dme-mir-4969, dme-mir-184, dme-mir-33, dme-mir-1015, dme-mir-4, dme-mir-4956, dme-mir-4985, dme-mir-967, dme-mir-2a-2, dme-mir-9374, dme-mir-4944,
dme-mir-2491, dme-mir-7, dme-mir-1013, dme-mir-4962, dme-mir-10, dme-mir-9370, dme-mir-4973, dme-mir-286, dme-mir-5, dme-mir-iab-4, dme-mir-965, dme-mir-1010, dme-mir-9371, dme-mir-4940, dme-mir-4951, dme-mir-9377, dme-mir-4972, dme-mir-999, dme-mir-4964, dme-mir-1012, dme-mir-4968, dme-mir-92b, dme-mir-993, dme-mir-2281, dme-mir-276a,
dme-mir-2282, dme-mir-998

Transcription factor: sna (snail)
